GO term: metalloexopeptidase activity
Species: Mus musculus
Database: Gene Ontology annotations
Description: Catalysis of the hydrolysis of a peptide bond not more than three residues from the N- or C-terminus of a polypeptide chain by a mechanism in which water acts as a nucleophile, one or two metal ions hold the water molecule in place, and charged amino acid side chains are ligands for the metal ions.
Identifier: GO:0008235
Parent terms: is a metallopeptidase activity; is a exopeptidase activity
Child terms with annotated genes: metallocarboxypeptidase activity (29); metalloaminopeptidase activity (21); metallodipeptidase activity (9)
Aspect: molecular function
Evidence codes: IBA biological aspect of ancestor; IEA electronic annotation; ISO sequence orthology; ISS sequence or structural similarity

Genes annotated directly (5):
- Dpp3 (dipeptidylpeptidase 3): enables, IEA
- Erap1 (endoplasmic reticulum aminopeptidase 1): enables, ISS; IEA; ISO
- Ermp1 (endoplasmic reticulum metallopeptidase 1): enables, IEA
- Metap2 (methionine aminopeptidase 2): enables, ISS; IBA; IEA; ISO
- Nudt16 (nudix hydrolase 16): enables, ISS; ISO

Further genes annotated to more specific terms (56):
Ace, Ace2, Adam10, Adam17, Agbl1, Agbl2, Agbl3, Agbl4, Agbl5, Agtpbp1, Anpep, Aopep, Cndp1, Cndp2, Cpa1, Cpa2, Cpa3, Cpa4, Cpa5, Cpa6, Cpb1, Cpb2, Cpd, Cpe, Cpm,
Cpn1, Cpq, Cpz, Dnpep, Dpep1, Dpep2, Enpep, Folh1, Lap3, Lnpep, Lta4h, Matcap1, Mep1a, Metap1, Metap1d, Mme, Mmp14, Mmp16, Naalad2, Npepps, Pepd, Prcp, Prep, Rnpep, Rnpepl1,
Trhde, Vash1, Vash2, Xpnpep1, Xpnpep2, Xpnpep3
